monocarboxylic acid biosynthetic process (GO:0072330)
Caenorhabditis elegans, WormEnrichr library GO Biological Process 2018

Set type: genes annotated to a Gene Ontology biological process

Genes (12):
- M18.3 (Asparagine synthetase domain-containing protein)
- acly-2 (ATP-citrate synthase)
- acly-1 (putative ATP-citrate synthase)
- fat-7 (Delta(9)-fatty-acid desaturase fat-7)
- mcat-1
- lim-6 (LIM/homeobox protein lim-6)
- asns-2 (Asparagine synthetase)
- djr-1.1 (Glutathione-independent glyoxalase DJR-1.1)
- pod-2 (acetyl-CoA carboxylase;biotin carboxylase)
- unc-25 (Glutamate decarboxylase;Glutamate decarboxylase 1)
- djr-1.2 (Glutathione-independent glyoxalase DJR-1.2)
- asns-1 (Asparagine synthetase)
